Centriole Duplication and Separation
Homo sapiens, Enrichr library Elsevier Pathway Collection

Set type: genes taking part in a curated pathway
Resource: http://www.transgene.ru/disease-pathways/

Genes (33):
CEP192, CCP110, DCTN1, BBS4, MAPRE1, CEP164, CDK2, TTK, PLK4, NEK2, NUMA1, CCNE2, CPAP, NIN, CEP152, NDEL1, CEP250, NINL, ESPL1, AKAP9, PCNT, CNTROB, CNTRL, TPX2, CROCC,
NPM1, SASS6, CEP350, TUBG1, CETN2, PCM1, NEDD1, CEP170
